# PMC4097023 F6

Organism: Homo sapiens
Source: Enrichr library PFOCR Pathways 2023
Set type: genes read from a pathway figure of a published paper
Resource: https://pfocr.wikipathways.org/

Genes (9):
- ATM (ATM serine/threonine kinase)
- BACH1 (BTB domain and CNC homolog 1)
- CDC25A (cell division cycle 25A)
- E2F2 (E2F transcription factor 2)
- FEN1 (flap structure-specific endonuclease 1)
- MYC (MYC proto-oncogene, bHLH transcription factor)
- POLH (DNA polymerase eta)
- RAD1 (RAD1 checkpoint DNA exonuclease)
- XRCC2 (X-ray repair cross complementing 2)

Study: PMC4097023
